familial adenomatous polyposis 3
Homo sapiens, Alliance of Genome Resources disease annotations

A familial adenomatous polyposis that has material basis in homozygous or compound heterozygous mutation in the NTHL1 gene on chromosome 16p13.

Identifier: DOID:0080411
Synonyms: FAP3; NTHL1-DEFICIENCY TUMOR PREDISPOSITION SYNDROME; NTHL1-RELATED CONDITION; NTHL1-RELATED DISORDERS
Parent terms: is a familial adenomatous polyposis; is a autosomal recessive disease
Evidence codes: IAGP association of genotype and phenotype

Associated genes (1):
- NTHL1 (nth like DNA glycosylase 1): implicated, IAGP
